mmu-miR-7663-3p
Mus musculus, DIANA-TarBase v9

Targets supported by HITS-CLIP (66):
Riok3, Nfatc1, Trpv3, Peli1, Gimap8, H13, A630001G21Rik, Rhbdf2, Ucp2, Btg2, Supt16, Syde1, Rpl23, Itgb3, Dars1, Sufu, Ddx5, Tmsb10, Tigar, Macf1, Atad2, Wdr26, Slc43a2, Dcaf12, Sesn2,
Ptpn11, Pdpr, Smurf2, Trp53inp1, Trmt10c, Actn1, Itga5, Rnft1, Lamtor4, Psmc1, Ndufs6, Il2ra, Rbm7, Gemin4, Nup98, Pacs2, Snx25, Igf1r, Zkscan8, Srcap, Dennd1b, Wasf2, Zfp710, Gpr146, Gm42715,
Ncoa3, Slco4a1, Rbm15b, Rbms1, Kmt2a, Dock8, Ezh2, Rabgap1, Smpd4, Srsf1, H3f3b, Rad21, Scd2, Celf1, Tkt, Hapstr1
